Organism: Homo sapiens
Source: Probes & Drugs

Targets (9):
- BLM (BLM RecQ like helicase): biochemical pActivity 5.05
- KMT2A (lysine methyltransferase 2A): biochemical pActivity 4.55
- MEN1 (menin 1): biochemical pActivity 4.55
- NPSR1 (neuropeptide S receptor 1): biochemical pActivity 5.0
- THRB (thyroid hormone receptor beta): biochemical pActivity 5.45
- OPRK1 (opioid receptor kappa 1): biochemical pActivity 6.8
- MTOR (mechanistic target of rapamycin kinase): cellular pActivity 4.7
- LMNA (lamin A/C): biochemical pActivity 4.95
- KDM4E (lysine demethylase 4E): biochemical pActivity 4.4

Compound: U-69593
